Organism: Rattus norvegicus
Source: Alliance of Genome Resources disease annotations
Evidence codes: IEA electronic annotation

Associated genes (1):
- Spout1 (SPOUT domain containing methyltransferase 1): implicated via orthology, IEA based on SPOUT1 (Hsa)

Disease: neurodevelopmental disorder with poor growth, seizures, and brain abnormalities
An autosomal recessive intellectual developmental disorder characterized by poor overall growth with short stature and microcephaly, motor and speech delay, and mild-to-severely impaired intellectual development that has material basis in homozygous or compound heterozygous mutation in the SPOUT1 gene on chromosome 9q34.
Identifier: DOID:0070814
Synonyms: NEDGSB; SPOUT1-related disorder
Parent terms: is a autosomal recessive intellectual developmental disorder
